Organism: Homo sapiens
Source: GenCC gene-disease validity submissions

Genes (1):
- RNASEL (ribonuclease L): limited (autosomal dominant, Ambry Genetics); limited (autosomal dominant, Labcorp Genetics (formerly Invitae)) PMID:11799394 PMID:12145743

Disease: prostate cancer, hereditary, 1
Identifier: MONDO:0011098
